Organism: Homo sapiens
Source: miEAA, GO Annotations indirect mature

microRNAs (699):
hsa-let-7a-5p, hsa-let-7b-5p, hsa-let-7c-5p, hsa-let-7d-5p, hsa-let-7e-5p, hsa-let-7f-5p, hsa-let-7g-5p, hsa-let-7i-5p, hsa-miR-1-3p, hsa-miR-100-5p, hsa-miR-103a-3p, hsa-miR-106a-5p, hsa-miR-106b-3p, hsa-miR-106b-5p, hsa-miR-107, hsa-miR-10a-5p, hsa-miR-10b-3p, hsa-miR-10b-5p, hsa-miR-1178-3p, hsa-miR-1182, hsa-miR-1199-5p, hsa-miR-1206, hsa-miR-1207-3p, hsa-miR-1207-5p, hsa-miR-1224-5p,
hsa-miR-1226-5p, hsa-miR-1227-5p, hsa-miR-1228-3p, hsa-miR-1229-3p, hsa-miR-1237-5p, hsa-miR-1238-5p, hsa-miR-124-3p, hsa-miR-1243, hsa-miR-1245b-3p, hsa-miR-1245b-5p, hsa-miR-1247-3p, hsa-miR-1252-3p, hsa-miR-1252-5p, hsa-miR-1256, hsa-miR-125a-3p, hsa-miR-125a-5p, hsa-miR-125b-5p, hsa-miR-1260a, hsa-miR-1260b, hsa-miR-1266-3p, hsa-miR-1266-5p, hsa-miR-1271-3p, hsa-miR-1271-5p, hsa-miR-1273h-5p, hsa-miR-1276,
hsa-miR-1277-5p, hsa-miR-128-1-5p, hsa-miR-128-2-5p, hsa-miR-128-3p, hsa-miR-129-1-3p, hsa-miR-129-2-3p, hsa-miR-1290, hsa-miR-1296-3p, hsa-miR-1296-5p, hsa-miR-1298-3p, hsa-miR-1299, hsa-miR-1301-3p, hsa-miR-1304-3p, hsa-miR-1305, hsa-miR-1307-3p, hsa-miR-130a-3p, hsa-miR-130b-3p, hsa-miR-1322, hsa-miR-133a-3p, hsa-miR-133b, hsa-miR-134-5p, hsa-miR-1343-3p, hsa-miR-1343-5p, hsa-miR-136-5p, hsa-miR-140-3p,
hsa-miR-140-5p, hsa-miR-142-3p, hsa-miR-143-3p, hsa-miR-143-5p, hsa-miR-146b-3p, hsa-miR-148b-3p, hsa-miR-149-5p, hsa-miR-151a-3p, hsa-miR-152-3p, hsa-miR-152-5p, hsa-miR-1539, hsa-miR-155-5p, hsa-miR-15a-5p, hsa-miR-15b-5p, hsa-miR-16-1-3p, hsa-miR-16-5p, hsa-miR-17-5p, hsa-miR-181a-2-3p, hsa-miR-181a-5p, hsa-miR-181b-2-3p, hsa-miR-181b-3p, hsa-miR-182-5p, hsa-miR-183-5p, hsa-miR-185-3p, hsa-miR-185-5p,
hsa-miR-186-5p, hsa-miR-188-3p, hsa-miR-18a-3p, hsa-miR-18a-5p, hsa-miR-1909-3p, hsa-miR-190a-3p, hsa-miR-1913, hsa-miR-1914-3p, hsa-miR-193a-5p, hsa-miR-193b-3p, hsa-miR-193b-5p, hsa-miR-195-5p, hsa-miR-1972, hsa-miR-1976, hsa-miR-19a-3p, hsa-miR-19b-3p, hsa-miR-200b-3p, hsa-miR-202-3p, hsa-miR-203a-3p, hsa-miR-205-5p, hsa-miR-206, hsa-miR-20a-3p, hsa-miR-20a-5p, hsa-miR-20b-5p, hsa-miR-21-5p,
hsa-miR-210-5p, hsa-miR-211-3p, hsa-miR-2110, hsa-miR-2115-3p, hsa-miR-2116-5p, hsa-miR-214-5p, hsa-miR-218-5p, hsa-miR-219a-5p, hsa-miR-219b-5p, hsa-miR-22-5p, hsa-miR-2276-3p, hsa-miR-2277-5p, hsa-miR-2278, hsa-miR-24-1-5p, hsa-miR-24-2-5p, hsa-miR-24-3p, hsa-miR-2467-3p, hsa-miR-2681-5p, hsa-miR-26a-5p, hsa-miR-26b-5p, hsa-miR-27a-3p, hsa-miR-27b-3p, hsa-miR-28-3p, hsa-miR-296-3p, hsa-miR-29a-3p,
hsa-miR-29a-5p, hsa-miR-29b-1-5p, hsa-miR-29b-2-5p, hsa-miR-29b-3p, hsa-miR-29c-3p, hsa-miR-301a-3p, hsa-miR-301b-3p, hsa-miR-302a-3p, hsa-miR-302b-3p, hsa-miR-302b-5p, hsa-miR-302c-3p, hsa-miR-302c-5p, hsa-miR-302d-3p, hsa-miR-302d-5p, hsa-miR-302e, hsa-miR-3074-3p, hsa-miR-3074-5p, hsa-miR-30a-3p, hsa-miR-30a-5p, hsa-miR-30b-3p, hsa-miR-30b-5p, hsa-miR-30c-5p, hsa-miR-30d-3p, hsa-miR-30d-5p, hsa-miR-30e-3p,
hsa-miR-30e-5p, hsa-miR-31-3p, hsa-miR-3117-3p, hsa-miR-3119, hsa-miR-3124-3p, hsa-miR-3125, hsa-miR-3126-5p, hsa-miR-3136-3p, hsa-miR-3142, hsa-miR-3143, hsa-miR-3144-5p, hsa-miR-3149, hsa-miR-3150b-3p, hsa-miR-3156-3p, hsa-miR-3156-5p, hsa-miR-3158-3p, hsa-miR-3158-5p, hsa-miR-3161, hsa-miR-3163, hsa-miR-3167, hsa-miR-3169, hsa-miR-3170, hsa-miR-3175, hsa-miR-3180, hsa-miR-3180-3p,
hsa-miR-3184-5p, hsa-miR-3189-5p, hsa-miR-3190-5p, hsa-miR-3191-3p, hsa-miR-3192-5p, hsa-miR-3195, hsa-miR-3196, hsa-miR-3199, hsa-miR-320a-3p, hsa-miR-324-3p, hsa-miR-324-5p, hsa-miR-329-3p, hsa-miR-329-5p, hsa-miR-335-3p, hsa-miR-335-5p, hsa-miR-338-5p, hsa-miR-339-5p, hsa-miR-33a-3p, hsa-miR-33b-3p, hsa-miR-340-5p, hsa-miR-34a-3p, hsa-miR-34a-5p, hsa-miR-34c-3p, hsa-miR-3606-3p, hsa-miR-3609,
hsa-miR-3611, hsa-miR-3613-3p, hsa-miR-3614-5p, hsa-miR-3616-3p, hsa-miR-3616-5p, hsa-miR-3618, hsa-miR-362-3p, hsa-miR-3622a-5p, hsa-miR-363-5p, hsa-miR-3646, hsa-miR-365a-5p, hsa-miR-365b-5p, hsa-miR-3662, hsa-miR-3664-3p, hsa-miR-3665, hsa-miR-3666, hsa-miR-3667-3p, hsa-miR-3668, hsa-miR-3674, hsa-miR-3675-5p, hsa-miR-3678-3p, hsa-miR-3684, hsa-miR-3686, hsa-miR-3689a-3p, hsa-miR-3689b-3p,
hsa-miR-3689c, hsa-miR-3689d, hsa-miR-369-3p, hsa-miR-3692-3p, hsa-miR-372-3p, hsa-miR-373-3p, hsa-miR-374a-5p, hsa-miR-374b-3p, hsa-miR-374b-5p, hsa-miR-374c-3p, hsa-miR-375-3p, hsa-miR-376a-2-5p, hsa-miR-377-3p, hsa-miR-377-5p, hsa-miR-378j, hsa-miR-381-5p, hsa-miR-383-5p, hsa-miR-3908, hsa-miR-3915, hsa-miR-3916, hsa-miR-3920, hsa-miR-3924, hsa-miR-3926, hsa-miR-3927-3p, hsa-miR-3934-5p,
hsa-miR-3935, hsa-miR-3941, hsa-miR-3942-3p, hsa-miR-3942-5p, hsa-miR-3944-5p, hsa-miR-3960, hsa-miR-3977, hsa-miR-410-3p, hsa-miR-421, hsa-miR-423-3p, hsa-miR-423-5p, hsa-miR-424-5p, hsa-miR-4260, hsa-miR-4269, hsa-miR-4271, hsa-miR-4272, hsa-miR-4273, hsa-miR-4278, hsa-miR-4283, hsa-miR-4284, hsa-miR-4292, hsa-miR-4295, hsa-miR-4303, hsa-miR-4305, hsa-miR-4310,
hsa-miR-4311, hsa-miR-4321, hsa-miR-4323, hsa-miR-4325, hsa-miR-4330, hsa-miR-4420, hsa-miR-4422, hsa-miR-4436b-3p, hsa-miR-4436b-5p, hsa-miR-4444, hsa-miR-4445-5p, hsa-miR-4446-3p, hsa-miR-4446-5p, hsa-miR-4447, hsa-miR-4458, hsa-miR-4467, hsa-miR-4468, hsa-miR-4472, hsa-miR-4473, hsa-miR-4479, hsa-miR-4481, hsa-miR-4486, hsa-miR-4488, hsa-miR-4490, hsa-miR-4492,
hsa-miR-4494, hsa-miR-4495, hsa-miR-4498, hsa-miR-4500, hsa-miR-4503, hsa-miR-4505, hsa-miR-450a-2-3p, hsa-miR-4510, hsa-miR-4514, hsa-miR-4517, hsa-miR-4518, hsa-miR-451b, hsa-miR-452-3p, hsa-miR-4524a-5p, hsa-miR-4524b-3p, hsa-miR-4524b-5p, hsa-miR-4528, hsa-miR-4529-5p, hsa-miR-454-3p, hsa-miR-454-5p, hsa-miR-4632-5p, hsa-miR-4638-5p, hsa-miR-4642, hsa-miR-4643, hsa-miR-4650-5p,
hsa-miR-4651, hsa-miR-4652-5p, hsa-miR-4653-3p, hsa-miR-4659a-3p, hsa-miR-4659b-3p, hsa-miR-4661-5p, hsa-miR-4667-5p, hsa-miR-4671-3p, hsa-miR-4677-3p, hsa-miR-4677-5p, hsa-miR-4679, hsa-miR-4687-5p, hsa-miR-4689, hsa-miR-4690-5p, hsa-miR-4692, hsa-miR-4696, hsa-miR-4697-5p, hsa-miR-4698, hsa-miR-4699-5p, hsa-miR-4700-5p, hsa-miR-4703-5p, hsa-miR-4704-5p, hsa-miR-4706, hsa-miR-4708-3p, hsa-miR-4708-5p,
hsa-miR-4710, hsa-miR-4711-5p, hsa-miR-4716-3p, hsa-miR-4721, hsa-miR-4722-5p, hsa-miR-4723-5p, hsa-miR-4724-5p, hsa-miR-4725-3p, hsa-miR-4725-5p, hsa-miR-4727-5p, hsa-miR-4729, hsa-miR-4731-5p, hsa-miR-4733-5p, hsa-miR-4737, hsa-miR-4742-5p, hsa-miR-4745-5p, hsa-miR-4746-3p, hsa-miR-4749-5p, hsa-miR-4757-5p, hsa-miR-4758-3p, hsa-miR-4758-5p, hsa-miR-4759, hsa-miR-4761-3p, hsa-miR-4762-5p, hsa-miR-4763-3p,
hsa-miR-4765, hsa-miR-4770, hsa-miR-4772-3p, hsa-miR-4781-3p, hsa-miR-4782-3p, hsa-miR-4783-3p, hsa-miR-4784, hsa-miR-4786-5p, hsa-miR-4795-5p, hsa-miR-4802-3p, hsa-miR-483-3p, hsa-miR-484, hsa-miR-486-3p, hsa-miR-488-5p, hsa-miR-491-5p, hsa-miR-497-5p, hsa-miR-498-5p, hsa-miR-5001-3p, hsa-miR-5001-5p, hsa-miR-5003-3p, hsa-miR-5004-3p, hsa-miR-5011-5p, hsa-miR-503-5p, hsa-miR-504-5p, hsa-miR-5047,
hsa-miR-505-5p, hsa-miR-508-3p, hsa-miR-5089-5p, hsa-miR-5093, hsa-miR-5094, hsa-miR-510-5p, hsa-miR-5100, hsa-miR-511-3p, hsa-miR-513a-3p, hsa-miR-513a-5p, hsa-miR-513c-3p, hsa-miR-515-3p, hsa-miR-515-5p, hsa-miR-5194, hsa-miR-519a-3p, hsa-miR-519b-3p, hsa-miR-519c-3p, hsa-miR-519d-3p, hsa-miR-519d-5p, hsa-miR-519e-3p, hsa-miR-519e-5p, hsa-miR-520a-3p, hsa-miR-520b-3p, hsa-miR-520c-3p, hsa-miR-520d-3p,
hsa-miR-520e-3p, hsa-miR-526b-3p, hsa-miR-543, hsa-miR-545-3p, hsa-miR-548a-3p, hsa-miR-548ac, hsa-miR-548ae-3p, hsa-miR-548ah-3p, hsa-miR-548ah-5p, hsa-miR-548aj-3p, hsa-miR-548am-3p, hsa-miR-548aq-3p, hsa-miR-548ar-3p, hsa-miR-548as-3p, hsa-miR-548az-3p, hsa-miR-548az-5p, hsa-miR-548bb-3p, hsa-miR-548c-3p, hsa-miR-548d-3p, hsa-miR-548e-3p, hsa-miR-548e-5p, hsa-miR-548f-3p, hsa-miR-548h-3p, hsa-miR-548j-3p, hsa-miR-548n,
hsa-miR-548p, hsa-miR-548s, hsa-miR-548t-5p, hsa-miR-548x-3p, hsa-miR-548z, hsa-miR-550a-3-5p, hsa-miR-550a-5p, hsa-miR-550b-3p, hsa-miR-552-5p, hsa-miR-5572, hsa-miR-5580-3p, hsa-miR-5582-3p, hsa-miR-5583-3p, hsa-miR-5585-3p, hsa-miR-5586-3p, hsa-miR-5587-5p, hsa-miR-5588-3p, hsa-miR-562, hsa-miR-568, hsa-miR-5680, hsa-miR-5681a, hsa-miR-5689, hsa-miR-5692a, hsa-miR-5692b, hsa-miR-5692c,
hsa-miR-5693, hsa-miR-5698, hsa-miR-5699-5p, hsa-miR-5702, hsa-miR-571, hsa-miR-573, hsa-miR-577, hsa-miR-5787, hsa-miR-583, hsa-miR-587, hsa-miR-590-3p, hsa-miR-593-5p, hsa-miR-603, hsa-miR-605-5p, hsa-miR-606, hsa-miR-607, hsa-miR-608, hsa-miR-6081, hsa-miR-6082, hsa-miR-6085, hsa-miR-6086, hsa-miR-6088, hsa-miR-6127, hsa-miR-6128, hsa-miR-6129,
hsa-miR-613, hsa-miR-6130, hsa-miR-6132, hsa-miR-6133, hsa-miR-6134, hsa-miR-614, hsa-miR-615-3p, hsa-miR-615-5p, hsa-miR-6165, hsa-miR-619-5p, hsa-miR-627-3p, hsa-miR-637, hsa-miR-642a-5p, hsa-miR-646, hsa-miR-649, hsa-miR-6499-3p, hsa-miR-6501-3p, hsa-miR-6506-5p, hsa-miR-6509-3p, hsa-miR-651-3p, hsa-miR-6510-5p, hsa-miR-6514-3p, hsa-miR-653-3p, hsa-miR-655-5p, hsa-miR-671-3p,
hsa-miR-6715b-3p, hsa-miR-6715b-5p, hsa-miR-6721-5p, hsa-miR-6722-3p, hsa-miR-6734-3p, hsa-miR-6734-5p, hsa-miR-6735-5p, hsa-miR-6737-5p, hsa-miR-6738-3p, hsa-miR-6738-5p, hsa-miR-6739-3p, hsa-miR-6740-3p, hsa-miR-6741-3p, hsa-miR-6743-5p, hsa-miR-6744-3p, hsa-miR-6745, hsa-miR-6750-3p, hsa-miR-6751-3p, hsa-miR-6751-5p, hsa-miR-6752-5p, hsa-miR-6753-5p, hsa-miR-6756-5p, hsa-miR-6762-5p, hsa-miR-6766-3p, hsa-miR-6766-5p,
hsa-miR-6768-5p, hsa-miR-6776-3p, hsa-miR-6777-3p, hsa-miR-6777-5p, hsa-miR-6778-3p, hsa-miR-6779-3p, hsa-miR-6779-5p, hsa-miR-6780a-3p, hsa-miR-6780a-5p, hsa-miR-6780b-5p, hsa-miR-6782-3p, hsa-miR-6782-5p, hsa-miR-6783-3p, hsa-miR-6789-5p, hsa-miR-6791-3p, hsa-miR-6791-5p, hsa-miR-6792-5p, hsa-miR-6793-3p, hsa-miR-6794-5p, hsa-miR-6799-5p, hsa-miR-6803-5p, hsa-miR-6804-5p, hsa-miR-6807-5p, hsa-miR-6809-5p, hsa-miR-6810-5p,
hsa-miR-6811-3p, hsa-miR-6812-5p, hsa-miR-6813-5p, hsa-miR-6816-5p, hsa-miR-6817-3p, hsa-miR-6819-3p, hsa-miR-6819-5p, hsa-miR-6823-5p, hsa-miR-6824-5p, hsa-miR-6829-3p, hsa-miR-6829-5p, hsa-miR-6830-3p, hsa-miR-6831-5p, hsa-miR-6834-5p, hsa-miR-6835-5p, hsa-miR-6836-3p, hsa-miR-6836-5p, hsa-miR-6837-3p, hsa-miR-6838-5p, hsa-miR-6839-5p, hsa-miR-6840-3p, hsa-miR-6842-5p, hsa-miR-6845-5p, hsa-miR-6846-5p, hsa-miR-6848-5p,
hsa-miR-6849-3p, hsa-miR-6851-5p, hsa-miR-6853-3p, hsa-miR-6855-5p, hsa-miR-6858-5p, hsa-miR-6859-5p, hsa-miR-6860, hsa-miR-6868-3p, hsa-miR-6870-5p, hsa-miR-6871-5p, hsa-miR-6873-3p, hsa-miR-6873-5p, hsa-miR-6875-3p, hsa-miR-6875-5p, hsa-miR-6877-3p, hsa-miR-6878-3p, hsa-miR-6879-5p, hsa-miR-6880-5p, hsa-miR-6881-5p, hsa-miR-6883-3p, hsa-miR-6884-3p, hsa-miR-6889-5p, hsa-miR-6890-3p, hsa-miR-6890-5p, hsa-miR-6895-3p,
hsa-miR-7-5p, hsa-miR-7110-3p, hsa-miR-7110-5p, hsa-miR-7111-5p, hsa-miR-7112-5p, hsa-miR-7152-5p, hsa-miR-7155-3p, hsa-miR-7155-5p, hsa-miR-7156-3p, hsa-miR-7156-5p, hsa-miR-7157-5p, hsa-miR-7161-3p, hsa-miR-744-5p, hsa-miR-759, hsa-miR-760, hsa-miR-762, hsa-miR-764, hsa-miR-7843-5p, hsa-miR-7844-5p, hsa-miR-7847-3p, hsa-miR-7852-3p, hsa-miR-7855-5p, hsa-miR-7976, hsa-miR-8052, hsa-miR-8062,
hsa-miR-8063, hsa-miR-8072, hsa-miR-8083, hsa-miR-8084, hsa-miR-8089, hsa-miR-8485, hsa-miR-874-5p, hsa-miR-875-3p, hsa-miR-876-5p, hsa-miR-877-3p, hsa-miR-877-5p, hsa-miR-889-3p, hsa-miR-92a-2-5p, hsa-miR-92a-3p, hsa-miR-92b-5p, hsa-miR-93-5p, hsa-miR-939-3p, hsa-miR-939-5p, hsa-miR-95-5p, hsa-miR-96-5p, hsa-miR-98-5p, hsa-miR-99a-3p, hsa-miR-99a-5p, hsa-miR-99b-3p

microRNA set: post-transcriptional regulation of gene expression (GO:0010608)
